Kinase: PRKACA (protein kinase cAMP-activated catalytic subunit alpha)
Species: Homo sapiens
Database: KEA3, PTMsigDB library
Content: substrates from PTMsigDB

Substrates (285):
CAMKK1, PIK3R1, LRP6, CDKN2D, CD44, RASGRP2, BCAM, CTNNB1, SUFU, TBXA2R, HDAC5, CA9, FLNA, LASP1, POLD3, PJA2, ARFGEF1, DNM1L, PDE3B, GPKOW, AQP4, TFAP2A, PDE4A, CAPN2, PTPN12,
KCNJ5, APOBEC3G, DTNB, GSK3B, HSPA1B, PLN, GRIA1, TRPA1, NDUFS4, RAP1GAP, RARA, FCER1G, PSMD11, PDE4D, KCNJ3, HSF1, SLC8B1, ABCA1, TH, KCNH2, GMFB, PTBP1, H3-3A, ETV5, FHIP2B,
TRPM8, DDB1, GSTA4, CDK16, PIN1, CYP17A1, LIPE, ABCB1, GSK3A, RYR2, SNAI1, PPP1R1C, PFKFB2, DSP, PPP1R14C, ARHGAP17, ITGB4, PPP1R14A, AICDA, SEC14L2, RGS10, AURKA, PREX1, KLHL3, GATA4,
CAD, MARK3, TPPP, PKD2, NCOA3, DLX3, RAP1A, EMD, KCNA1, GFPT1, CRHR1, CHCHD3, DYNLRB1, MAPT, AKAP9, PFKFB3, PDE4C, TPR, CBX3, YWHAZ, GLI1, MAP1LC3A, HIF1A, FXYD1, ALOX5,
SGK1, CCND1, RET, RPS19, KSR1, RB1, LCK, HSPB1, TAGLN2, STMN1, CIITA, PKD1, TPH2, CFTR, ERBB2, PLCB3, DMTN, AKAP12, PDE4B, PAH, KCNA4, DNAJC5, PSMC5, NPR1, SUN2,
CUX1, NR5A2, TGM2, ADRB1, PDE10A, KCNN2, BAD, FRAT1, DACT1, ESPL1, PLEC, ARHGEF6, PPP1R1A, PLCG1, KCNJ13, SLC4A4, PTPN7, TTN, PHOX2A, HRH1, VASP, ETV1, KDM3A, PTPN11, CTPS1,
POU5F1, RXRA, KCNQ1, CEBPB, LRP1, NDE1, SNAPIN, RHOA, ADRB2, WT1, UBE3A, MAP2, MLXIPL, EZR, PPP1R1B, STK26, RASSF1, VTN, CYP3A4, SRC, CUL5, HLA-A, PRKAR2B, GRK7, LCP1,
PDE3A, ATXN1, IQGAP2, NCOR1, AKAP13, SPTBN1, PPP2R5D, STK24, PDE11A, FYN, NCF1, RGS18, TFAM, GRK1, SIK2, MYBPC3, MCOLN1, SERPINF1, DUOX1, CACNA1C, RGS13, TAL1, NFKB1, GJA1, PKD2L1,
HSPB8, ULK2, HDAC8, DAP3, GNA13, TP53, ATP1A1, URI1, SREBF1, LRRK2, NOXA1, MYLK, TNNI3, SOX9, BRSK2, ANXA1, GPR15, NLRP3, PPM1B, CAPN1, NF2, AVPR2, GFAP, RELA, TRPV1,
NOS3, SRF, KCND2, H1-4, ITGA4, PPP1R9A, RAF1, POU3F2, AQP2, HSP90AA1, MSN, CASP9, STK38, APPL1, ZFP36L1, KCNN4, RRAD, MC4R, ESR1, KCNK3, BIRC5, HNRNPD, RAP1B, TRPV4, DES,
GAD1, UHRF1, ARHGDIA, NDRG1, ATP5IF1, RCAN1, KCNK9, ASIC1, NEDD4L, CSK, USP20, PDE5A, GATA3, VIM, CACNA1H, CSNK1A1, VDR, CHKB, GLI3, SRSF2, AQP5, TRPV5, CLDN3, IMMT, RASGRF1,
KDELR1, ATR, KCNJ2, SRSF1, PRKACA, NFATC1, CREB1, MAPKAPK5, HSPB6, MYOM2
